sarcoplasmic reticulum membrane
Homo sapiens, Harmonizome dataset GO Cellular Component Annotations 2025

The lipid bilayer surrounding the sarcoplasmic reticulum. (Gene Ontology, GO_0033017)

Link: http://amigo.geneontology.org/amigo/term/GO:0033017
Set type: cellular component
Association: gene-cellular component associations from curated gene annotations
Measurement: association by literature curation

Genes (32):
- FKBP1C (FKBP prolyl isomerase family member 1C)
- JPH4 (junctophilin 4)
- JPH2 (junctophilin 2)
- ATP2A1 (ATPase sarcoplasmic/endoplasmic reticulum Ca2+ transporting 1)
- TMEM38B (transmembrane protein 38B)
- CASQ1 (calsequestrin 1)
- SLC30A7 (solute carrier family 30 member 7)
- CASQ2 (calsequestrin 2)
- JPH1 (junctophilin 1)
- FKBP1A (FKBP prolyl isomerase 1A)
- MRLN (myoregulin)
- TMEM109 (transmembrane protein 109)
- RYR2 (ryanodine receptor 2)
- AKAP6 (A-kinase anchoring protein 6)
- NOS1AP (nitric oxide synthase 1 adaptor protein)
- FKBP1B (FKBP prolyl isomerase 1B)
- CHERP (calcium homeostasis endoplasmic reticulum protein)
- DMPK (DM1 protein kinase)
- DHRS7C (dehydrogenase/reductase 7C)
- STRIT1 (small transmembrane regulator of ion transport 1)
- JPH3 (junctophilin 3)
- RYR3 (ryanodine receptor 3)
- ASPH (aspartate beta-hydroxylase)
- TMEM38A (transmembrane protein 38A)
- ITPR2 (inositol 1,4,5-trisphosphate receptor type 2)
- TRDN (triadin)
- ATP2A2 (ATPase sarcoplasmic/endoplasmic reticulum Ca2+ transporting 2)
- PLN (phospholamban)
- STIM1 (stromal interaction molecule 1)
- RYR1 (ryanodine receptor 1)
- SLN (sarcolipin)
- KLHL41 (kelch like family member 41)
